immunodeficiency 94
Mus musculus, Alliance of Genome Resources disease annotations

A primary immunodeficiency disease that is characterized by lymphadenopathy, autoinflammation, immunodeficiency with hypogammaglobulinemia, and dysmorphic facial features and that has material basis in heterozygous gain-of-function mutation in the IL6ST gene on chromosome 5q11.

Identifier: DOID:0061064
Synonyms: IMD94; immunodeficiency 94 with autoinflammation and dysmorphic facies
Parent terms: is a autosomal dominant disease; is a Facies; is a Lymphadenopathy; is a Hereditary Autoinflammatory Diseases
Evidence codes: IEA electronic annotation

Associated genes (1):
- Il6st (interleukin 6 signal transducer): implicated via orthology, IEA based on IL6ST (Hsa)
